microRNA set: Ints10
Species: Mus musculus
Database: miEAA, miRTarBase mature

microRNAs (3):
mmu-miR-7b-5p, mmu-miR-340-5p, mmu-miR-451a
